GO Biological Process 2026
Organism: Homo sapiens
Source: Enrichr
Each entry lists genes annotated to a Gene Ontology biological process.

ANXA2, EMP2, FLOT1, LRCH4, RFTN1, S100A10 (Membrane Raft Assembly (GO:0001765))
CD2, LAT, MAL, NAXE, PTPRC, YJEFN3 (Membrane Raft Distribution (GO:0031580))
KCNA5, KCNJ3, KCNJ5, KCNN2, KCNQ1 (Membrane Repolarization During Atrial Cardiac Muscle Cell Action Potential (GO:0098914))
DLG1, KCNE1, KCNE2, KCNH2, KCNJ8, KCNQ1 (Membrane Repolarization During Ventricular Cardiac Muscle Cell Action Potential (GO:0098915))
CYP4F11, CYP4F12, CYP4F2, CYP4F3, CYP4F8 (Menaquinone Catabolic Process (GO:0042361))
CYP4F11, CYP4F12, CYP4F2, CYP4F3, CYP4F8, UBIAD1 (Menaquinone Metabolic Process (GO:0009233))
FOXC1, HEY2, HEYL, NOTCH1, TBX20 (Mesenchymal Cell Development (GO:0014031))
OSR1, PAX2, SIX2, STAT1, TCF21, WNT4 (Mesenchymal Cell Differentiation Involved in Kidney Development (GO:0072161))
PAX2, PAX8, SALL1, SIX2, SMO (Mesenchymal to Epithelial Transition Involved in Metanephros Morphogenesis (GO:0003337))
ENPP1, GCM2, SLC34A1, SLC34A2, SLC34A3, XPR1 (Intracellular Phosphate Ion Homeostasis (GO:0030643))
GPC3, OSR1, PKD1, PKD2, WNT11 (Mesonephric Duct Development (GO:0072177))
GPC3, OSR1, PAX8, SIX1, WNT11 (Mesonephric Tubule Morphogenesis (GO:0072171))
KANSL1, KANSL3, KAT8, METTL4, MTERF3, MTRES1, TEFM (Regulation of Mitochondrial Transcription (GO:1903108))
PAX2, PAX8, PKD1, PTCH1, SHH, WNT7B (Metanephric Collecting Duct Development (GO:0072205))
PAX2, PAX8, PKD1, PKD2, POU3F3 (Metanephric Distal Tubule Development (GO:0072235))
OSR1, PAX2, PAX8, WNT7B, WT1 (Metanephric Epithelium Development (GO:0072207))
OSR1, PAX2, STAT1, TCF21, WNT4 (Metanephric Mesenchymal Cell Differentiation (GO:0072162))
OSR1, PAX2, PAX8, PKD1, PKD2, POU3F3, WNT7B (Metanephric Nephron Tubule Development (GO:0072234))
PAX2, PAX8, PKD1, SOX8, SOX9 (Metanephric Nephron Tubule Morphogenesis (GO:0072282))
ANAPC1, ANAPC2, CDC20, CDC23, CDC27, PLK1, TACC3 (Metaphase/anaphase Transition of Cell Cycle (GO:0044784))
ANAPC1, ANAPC2, CDC23, CDC27, PLK1, TACC3 (Metaphase/anaphase Transition of Mitotic Cell Cycle (GO:0007091))
AGO1, AGO2, AGO3, AGO4, CNOT6, CNOT7, CNOT8, MOV10 (MiRNA-mediated Gene Silencing by mRNA Destabilization (GO:0035279))
AQP1, AQP8, CFTR, CLDN18, SLC26A6, SLC5A1 (Epithelial Fluid Transport (GO:0042045))
CX3CR1, GRN, IL1B, IL1R1, IL1RAP, TREM2, TYROBP (Microglial Cell Activation Involved in Immune Response (GO:0002282))
CEP192, CPAP, MZT1, NIN, TPPP (Microtubule Nucleation by Microtubule Organizing Center (GO:0051418))
EZR, FXYD5, NHERF1, PROM1, PROM2 (Microvillus Organization (GO:0032528))
CLN3, NEDD4L, PROM2, SRC, UNC119 (Regulation of Caveolin-Mediated Endocytosis (GO:2001286))
GSC, NOG, OSR1, OSR2, TBX1 (Middle Ear Morphogenesis (GO:0042474))
BIRC2, DDX3X, NOD2, PTPN22, RIPK2, UBE2N, UBE2V1, UBE2V2 (Positive Regulation of Protein K63-linked Ubiquitination (GO:1902523))
SLC25A23, SLC25A24, SLC25A31, SLC25A4, SLC25A41, SLC25A5, SLC25A6 (Mitochondrial ATP Transmembrane Transport (GO:1990544))
DNA2, LIG3, MGME1, NEURL4, PARP1, PRIMPOL (Mitochondrial DNA Repair (GO:0043504))
ELAC2, HSD17B10, MTPAP, PNPT1, SUPV3L1, TRMT10C, TRNT1 (Mitochondrial RNA 3'-End Processing (GO:0000965))
C1QBP, GRSF1, NSUN4, PDE12, PNPT1, REXO2, SUPV3L1 (Mitochondrial RNA Catabolic Process (GO:0000957))
SDHA, SDHAF2, SDHB, SDHC, SDHD (Mitochondrial Electron Transport, Succinate to Ubiquinone (GO:0006121))
BDH2, GCLC, GCLM, GGT1, GSS, HAGH, MGST2 (Nonribosomal Peptide Biosynthetic Process (GO:0019184))
BLOC1S2, BNIP3, RHOT1, RHOT2, RTL10, VDAC2 (Mitochondrial Outer Membrane Permeabilization (GO:0097345))
AFG3L2, ATP23, OMA1, SPG7, STOML2, YME1L1 (Mitochondrial Protein Processing (GO:0034982))
BAG3, BMP7, BMPR1A, ENG, NACA (Regulation of Striated Muscle Cell Apoptotic Process (GO:0010662))
ERAL1, MCAT, METTL15, METTL17, NOA1, RBFA, RCC1L, TFB1M (Mitochondrial Small Ribosomal Subunit Assembly (GO:0180026))
GFM1, GFM2, MRPL44, MRPL58, MTRES1, MTRFR, TSFM, TUFM (Mitochondrial Translational Elongation (GO:0070125))
